STON1 (Homo sapiens): relations recorded in curated interaction databases

STON1 interacts with ASCL3 (HPRD) [PMID 11784080]; BICD1 (BioGRID) [PMID 28718761]; CSNK2A1 (HPRD) [PMID 12107178]; CSNK2A2 (HPRD) [PMID 12107178]; DDX39A (BioGRID) [PMID 32393512]; ESR2 (BioGRID) [PMID 29509190]; FGFR4 (IntAct/BioGRID) [PMID 35384245]; GSK3A (BioGRID) [PMID 36779422]; GSK3B (IntAct/BioGRID) [PMID 29568061, 36779422]; ID3 (HPRD) [PMID 8759016]; KRAS (BioGRID) [PMID 34079125]; RAC1 (HPRD) [PMID 10747961]; SAR1A (BioGRID) [PMID 35844135]; SRPK2 (IntAct/BioGRID) [PMID 23602568]; SUB1 (HPRD) [PMID 9482861]; VIRMA (BioGRID) [PMID 29507755].